# water channel activity

Organism: Saccharomyces cerevisiae S288C
Source: Gene Ontology annotations
Aspect: molecular function
Evidence codes: IBA biological aspect of ancestor; IDA direct assay; IGI genetic interaction; IMP mutant phenotype; ISS sequence or structural similarity

Enables the energy-independent facilitated diffusion of water through a transmembrane aqueous pore or channel.

Genes annotated directly (5):
- AQY1 (Aqy1p): enables, IGI with AQY2 PMID:11158584; IMP PMID:9765289; IBA; ISS PMID:9765289
- AQY2 (Aqy2p): enables, IDA PMID:11158584
- AQY3 (Aqy3p): enables, IBA
- FPS1 (Fps1p): enables, IBA
- YLL053C (uncharacterized protein): enables, IBA

Identifier: GO:0015250
Parent terms: is a water transmembrane transporter activity; is a channel activity
